Catecholamine synthesis
Rattus norvegicus, Wikipathways, Enrichment Map gene sets

Identifier: WP513

Genes (5):
- Dbh (dopamine beta-hydroxylase)
- Ddc (dopa decarboxylase)
- Pah (phenylalanine hydroxylase)
- Pnmt (phenylethanolamine-N-methyltransferase)
- Th (tyrosine hydroxylase)
